TRIB1 (tribbles pseudokinase 1)
Homo sapiens, KEA3, Cheng.PPI library

Content: binding partners compiled by Cheng and colleagues

Interacting proteins (5):
- ALOX12 (arachidonate 12-lipoxygenase, 12S type)
- ELAVL1 (ELAV like RNA binding protein 1)
- MAP2K1 (mitogen-activated protein kinase kinase 1)
- MAP2K4 (mitogen-activated protein kinase kinase 4)
- MAP2K7 (mitogen-activated protein kinase kinase 7)
